sex determination, establishment of X:A ratio
Drosophila melanogaster, Gene Ontology annotations

The developmental process in which an organism senses the number of X chromosomes and autosomes in its genomic complement and responds to it.

Identifier: GO:0007540
Parent terms: is a developmental process involved in reproduction; part of primary sex determination, soma
Aspect: biological process
Evidence codes: IGI genetic interaction; IMP mutant phenotype; NAS non-traceable author statement; TAS traceable author statement

Genes annotated directly (5):
- dpn (deadpan): involved in, IGI with Sxl PMID:1525829; IMP PMID:1525829
- run (runt): involved in, TAS PMID:1525829
- sc (scute): involved in, NAS PMID:10648226
- sisA (sisterless A): involved in, NAS PMID:10648226; TAS PMID:1525829
- upd1 (unpaired 1): involved in, NAS PMID:10648226
